# mitotic spindle assembly checkpoint (GO:0007094)

Organism: Caenorhabditis elegans
Source: WormEnrichr library Coexpression Predicted GO Biological Process 2018
Set type: genes predicted for the term from their co-expression with genes already linked to it

Genes (103):
efl-1, emb-5, F13B12.1, hel-1, ubq-1, bath-42, ani-1, cdk-1, mcm-7, npp-19, cyk-4, top-2, plk-1, spt-16, bmk-1, him-10, vrk-1, mcm-4, gon-4, fzy-1, srrt-1, spd-5, hsr-9, lmn-1, ctf-4,
npp-5, icp-1, zyg-12, bub-3, gmpr-1, spd-2, tim-1, skp-1, isw-1, act-2, zen-4, knl-1, prp-31, lin-65, tba-1, hcp-6, cyb-1, toe-2, pri-1, eftu-2, nasp-2, tftc-3, mat-3, rnr-2, pig-1,
mtr-4, lin-35, mus-101, flh-1, ify-1, apc-1, rpa-1, npp-10, rnr-1, wdr-5.1, hcp-1, dscc-1, ndc-80, cku-70, kle-2, capg-2, ari-1.3, syf-3, ulp-2, mis-12, set-1, aspm-1, pash-1, sftb-1, lin-53,
npp-15, pcn-1, orc-5, cid-1, hira-1, swsn-2.2, drsh-1, ergo-1, pole-1, lex-1, rsp-7, ung-1, sdc-1, prmt-9, hcf-1, him-17, cdl-1, pold-1, scc-1, mes-4, slc-17.2, ddx-17, rba-1, rpa-2, tdp-1,
mcm-10, dsh-2, rnh-2
